Transcription factor: Ar (androgen receptor) (part 2 of 3)
Species: Mus musculus
Database: TFLink, small- and large-scale evidence

Targets, continued:
Gm2888, Ubb, Glyctk, Pde6h, Rad54l2, Srek1ip1, Rab37, Tspan8, Bach1, Tmem38b, Mtfmt, Nedd9, Slc6a13, Drc10, Dgat2, Hikeshi, Rtn4, Iqch, Spred1, Gjb6, Gspt1, Tecpr1, Ndc1, Casp2, Trpv5,
Rap1gap, Mrps26, Cand1, Rps6kc1, Mff, Hexim2, Ighmbp2, Fgfrl1, Gpr107, Hnrnpa1, Lsm4, Pomgnt2, B430305J03Rik, Arhgef16, Cyp2j13, Psmb3, Tcf25, Sp1, Ndufs2, Flnc, D630044L22Rik, Cyp4f13, Dgke, Cyrib, Ddx47,
Polrmt, Tyw1, Vps37d, Ppp2r5e, Rhobtb3, Tspan18, Ccni, Hdac10, Tollip, Ercc6, Tex30, C8b, Fam227a, Cd22, Crem, Supt4a, Pnisr, Eif4a1, Gabra4, Csnk2a1, Hsbp1, Stag3, Dele1, Asap1, Ptrh1,
Cops8, Trim45, Fosb, Prelid1, Rbm46, Zfp58, Barhl2, Snupn, Smarca4, Nfrkb, Ndufaf3, Fzd5, Ccdc9, Cnot1, Msl3l2, Osbpl1a, D3Ertd751e, M6pr, Tm9sf2, Dpysl5, Nr5a2, Efhc1, Noazfp, Tinf2, Fn3krp,
Tmem198b, Sval1, Sack1b, Yif1a, Osbpl8, Gm49948, Selenom, Psrc1, Map2k2, Lclat1, Tln1, Adck1, Focad, Lamc1, Zzef1, Ptgr2, Pla2g4f, Lrrc63, Lzts1, Rgs19, Atp13a4, Ttll5, Zfp462, Rb1cc1, Herpud1,
Yipf2, Pdia6, Ccdc85c, Pdp2, Rps2, Ubqln1, Grm3, Stau1, Fsip1, Ppp4r2, Lsm11, Gsto2, H2ax, Cdca2, Sel1l3, Hmgcl, Mettl22, Sprtn, Kcnd2, Cyth1, Prx, Twf2, Mtrex, Ubl4a, Pcbd2,
Vps35l, Hscb, Ntan1, Luc7l, Mybpc2, Atp6ap2, Nek8, Tmed4, Chrnb2, Trf, Ift57, Ssu72, Pagr1a, Selenop, Gzmm, Itgb1, Map2k7, Rpusd3, G0s2, Cog1, Itgb8, Kmt5b, Ccdc137, Rab8a, Pigyl,
Mtnap1, Itih1, Wdsub1, Zfp54, Acvr1b, Nrip1, Plekha8, Alpl, Or9s13, Trip11, Zdhhc2, Poln, Wnk2, Actl6a, Ska3, Deptor, Atg16l1, Gan, Pea15a, Nck1, Gm11096, Marchf2, Upf3b, Gas7, Zim1,
Myrip, Rest, Selenbp1, Them6, Pik3r3, Scamp5, Ano4, Scgb2b26, Tmed8, Ttc8, Men1, Apoe, Lta4h, Coprs, Creb3l2, Vdac3, Vsx2, Mrpl50, Pex11g, Aldoa, Stoml1, Atp5mj, Ppib, Tamm41, Ttc1,
Acp6, Gm973, Dlx1, Nmbr, Appbp2, Kcnc3, Rnmt, Fat1, Srcap, Aars1, Ube2z, Commd2, Tbp, Rhof, Zfp704, Pask, Onecut3, Tomm34, Cars1, Sys1, Pdik1l, Nphp3, Itpkb, Zbtb35, Acd,
Celf2, Gm28539, F3, Ap1g2, Terb1, Plec, Atg10, Fetub, Tsnax, Gpatch2l, Pitpna, Fktn, Tbc1d2, Epb41l5, Zfp599, Extl3, Htr1b, Jrkl, Zfp687, Mlst8, Ogdh, Slc72a1, Tyro3, Rtl6, Samtor,
Mmp17, Ilkap, Utp23, Ndufa11, Agpat4, Troap, Nudt5, Zfp207, Lrit3, Kbtbd3, Nr2c2ap, Hnrnpul2, Herc4, Acnat1, Gm21985, Tent2, Nudt14, Rabif, Pdcd5, Slc2a8, Art3, Kdm5b, Pcgf6, Prpf40b, Pde4d,
Slc25a51, Nfs1, Npm1, Dera, Gadl1, Defb50, Rspo4, Rab1a, Prmt6, Nop56, Ppp2r5c, Csdc2, Cers3, Angel2, Med1, Casp3, Timm17b, Stk38, Ecd, Zfp646, Mbp, Nutf2, Rbbp5, Cds1, Itpr3,
Ttc23, Adgra2, Mcoln1, Plcb3, Caml, Zfp874b, Phldb2, Ago2, Tdp2, Bad, Gtf2f1, Syde2, Csrp2, Kcnd3, Ccdc51, Atf6, Eya3, Lnx1, Rnf11, Qtgal, Smu1, Cdc34, Exo1, Hyou1, S100z,
Degs2, Hoga1, Armc7, Notch1, Ndufa5, Trnau1ap, Ppfia1, Zbtb26, Rbl2, Fnip1, Pcgf1, Zfp422, St7, Krcc1, Abraxas1, Tfap2b, Tusc2, Polr2h, Rtl3, Vps37c, Spsb3, Senp5, Wfdc6b, Nav2, Alkbh3,
Prpf4, Mreg, Oprd1, Lrp11, Sppl2b, Eef1b2, Pros1, Eif4ebp2, Bud23, Plxdc1, Btbd9, Strap, Psma6, Abcg8, Aldoart2, Polr2b, Ubqln4, Ankrd46, Birc5, Dyrk3, Fam234a, Hoxd3, Ranbp2, Gpbp1l1, Nkx2-1,
Mtarc2, Serpina16, Abraxas2, Pfdn5, Naa25, Dnajc28, Tgfbr3, Immp1l, Chkb, Txnrd1, Cops4, Ddx19a, Stip1, Ift122, Ccdc50, Gm11172, Gak, Ehbp1, Gm5444, Krt86, Cage1, Tyw3, Shcbp1, Dcp2, 4921504E06Rik,
Sumo3, Greb1, Gale, Sytl4, Slc25a29, Gm5475, Foxm1, Ntng1, Cfh, Cnot7, Socs4, Ctnnb1, Mapre1, Tcim, Hyls1, Tmem14c, Arf2, Sntg2, Hspb8, Elfn2, Med9, C1qbp, Spata2, Mmaa, Cep89,
Ift80, G3bp1, Cybb, Diaph3, Med8, Cwc15, Sc5d, Gch1, Mrpl34, Oard1, Ano5, Ccnl2, Serpinb8, Gm28042, Abl2, Pkp3, Hax1, Gabpa, Rbm17, Rab6b, Syce2, Abce1, Mapk8ip3, Gprc5c, Mrpl18,
Sorcs1, Lrrc56, Mprip, Arhgap6, Abhd11, Immp2l, Sart3, Rftn1, Sox5, Xrcc6, Malt1, Pdhx, Rabl2, Canx, Spaca7b, Rem2, Arsa, Rab11fip4, Ndufb11, Cox7a2, Bhmt, Zfp141, Dmrtb1, Ubox5, Atm,
Cyp4a31, Cldn3, Ccdc17, Moap1, Exoc6b, Sar1a, Ildr2, Ago3, AI987944, Nt5c2, Prepl, Nrbf2, Amotl2, Arhgef12, Cd82, Rprd2, Mfap1a, Fgd6, Mdc1, Adh1, Opa1, A1cf, Niban2, Dennd2d, Timp3,
Stag1, Unc5c, Bbof1, Dsn1, Isca2, Psenen, Map3k5, Pfkfb2, Dus2, Sh3bp1, Calcoco1, Tshz2, Stn1, Prkaa2, Gm26965, Kctd10, Psip1, Ogfod2, Lancl1, Tnip2, Slc25a40, Rsrc2, Pum3, Slc17a5, Supt16,
Engase, Slc6a4, Rad17, Arhgap26, Lrig1, Chek1, Usp21, Osbpl9, Usp54, Dhx34, Irf2bp2, Bub3, Lgals12, Trex1, Zfp292, Smc3, Sema5b, Jund, Rmi1, Ttf1, Ddx54, Gjc2, Cracr2b, Cdh4, Got2,
Dcst1, Mxra7, Xiap, Pou2f1, Nek5, Tor1aip1, Foxk2, Pex11b, Srsf12, Rgs3, Arhgef11, Pigo, Rps16, B3galnt2, Ccndbp1, Clcc1, Cdr2l, Cul3, Stub1, Cox5b-ps, Acer2, C2cd4b, Sympk, Tbl1xr1, Gpbar1,
Cmas, Ncoa7, Eno3, Dop1b, 2010109A12Rik, Camk2g, Esr2, Slc1a2, Vipr1, Lmo7, Tfg, Mafb, Pnpla7, Baz1b, Pipox, Ntrk2, Isca1, Shld2, Mtus1, Unc80, Lzts3, Inca1, Mmp11, Hnrnpl, Itpr2,
Denr, Kdm4a, Rap1b, Rpl7a, Baiap2, Mospd3, Dnm1, Epha1, Drg1, Crk, Zfp941, Serping1, 4930408O17Rik, 9530002B09Rik, Gorasp2, Gtpbp2, Klhdc10, Mbnl2, Srfbp1, Pnrc1, Aass, Rbm42, Camkmt, Tbc1d5, Perp,
Neu1, Usp43, Inpp5e, Lgals4, Trmt44, Umod, Cap1, Pate4, Ca5a, Tma7, Coro1c, Amdhd1, Hus1, Fam120a, Akt1s1, Mroh4, Sec11c, Pan3, Sertad3, Dars2, Stk3, Chtop, Fbxo22, Hebp2, Zfp811,
Tgfbr1, Fam135a, Trrap, Gpatch3, Dpyd, Ddo, Fam222a, Kansl1l, Mtx1, Fyttd1, Dis3l, Ticam1, Rpl10, Slc22a17, Tcerg1, Sort1, Kirrel3, Nipsnap3b, Arhgef10l, Lrp3, Pcbp1, Tbc1d13, Thap7, Mlph, Dot1l,
Prc1, 2310057M21Rik, Gpr137c, Gm10542, Cib4, Zfp696, Lrcol1, Fancc, Dsc1, Tsfm, Rnd3, Pdk4, Zfp516, Ankhd1, Abcb8, Timd2, BC025920, Kcnip2, Cyth2, Ints9, Nkiras1, Ppp4c, Det1, Zfp786, Ccnd2,
Ndufaf5, Ston1, Cep112, Atxn10, Pip4p2, Itpripl2, Selenow, Kdm4b, Nfkbiz, Heatr1, Icam1, Ebpl, Serpina3f, Elavl4, Ybx2, Slc25a28, 4930553M12Rik, Mrpl11, Ivns1abp, Dlst, Capza1, Pm20d2, Spata31d1e, Tmem39a, Donson,
Cul7, Fam124b, Cenpn, Lrmda, Cnga2, Myo5a, Fbxo25, Cox17, Cfap54, Endou, Dennd11, Azgp1, Nemp2, Gprc5a, Il20rb, Tor1a, Cyp7a1, Susd1, Acsbg1, Sptbn4, Ctnnbl1, Galk2, Anxa5, Actr6, Spns3,
Arfip1, Cacng3, Grik4, Crim1, Hemk1, P4ha3, Noct, Camk2n1, Defb15, Cpm, Tssk4, Crhr2, Ywhaq, Hmox2, Sin3b, Usp15, Oga, Nxf1, Gnmt, Vapa, Ythdf2, Rnf114, Vps13d, Vma22, Ltbp2,
Insig1, Tcp11l2, Snx31, Sgms1, Arhgap8, Ralgds, Usp38, Pole2, Emc10, Areg, Fam149b, Fastk, Samd10, H2bc14, Zfp950, Ddhd1, Scaf11, Tmem45a, Dtwd2, Slco1a7, Tjp1, Abhd17c, Mrpl42, Selenoi, Rita1,
Mfap3l, Sem1, Amfr, Iqgap2, Pan2, Elp5, Fmn1, Rap1a, Cdk5, Spry4, Saal1, Syndig1l, Pbld1, Arhgef40, Tnfaip8, Maml1, Rce1, Zfp949, Crisp4, Whr1, Slc35b3, Vgll4, Guk1, Gm43638, Paip2b,
Prkg1, E2f3, Ptgs2, Gjb1, Pex1, Polr1d, Glis2, Rnf13, Crlf1, Prdm15, Psmg3, Doc2b, Wdr25, Evl, Ell3, Smarcd3, Capn7, Smcr8, Haus7, Themis2, Cox6c, Ranbp6, Gimap8, Mrpl17, Gpr108,
Plbd2, Crat, Cfap210, Agap1, Arhgap30, Plpp1, Zfp217, Hdac5, Dnajc3, Txnl4b, Rubcn, Acacb, Zfp112, Abcb7, Ctdp1, Gemin2, Plpp3, Card14, Ifngr1, Nup210, Syt8, Dazap2, Rab7, Trappc11, Lekr1,
Kif9, Lcp1, Hsd17b14, Popdc1, Gm4792, Tmem106c, Sh2d4a, Alas1, Rabggta, Clock, Sgo1, Ube2n, Apoa2, Pde9a, Idh3g, Arih1, Crisp3, Sod3, Ptma, Dgat1, Prdx1, Dysf, Dcakd, Polr2g, Zdhhc20,
Cited4, Mpzl3, A4galt, Plpp4, Cd44, Zfp341, Ampd2, Cep57, Abca4, Spaca4, Lonp2, Ankrd13c, Nifk, Pou6f1, Atxn1, Hcfc2, Rrm1, Eif6, Tfdp2, Senp7, Cobl, Chuk, Izumo1, Mall, Serpinb9c,
Hnrnph1, Gxylt1, Afmid, Il27, Mgst3, Itga2, Dpep1, Rnf152, Eif4b, AA986860, Irak1bp1, Map3k7cl, Decr2, Bmal1, Ptpn4, Atp6v1d, Gphn, Ccdc120, Mrpl30, Daxx, Lamb3, Ankrd37, Slc25a39, Cyria, Snap47,
Actr3b, Clptm1, Gm10699, Tdrd7, Txndc12, Atp8b1, Rab2a, Ccs, Uvssa, Cmtm1, Cdt1, Gm3002, Ftl1, Cfap97d1, Foxp2, Socs1, Rabgap1l, Msl2, Nup155, Cwc22, Hoxa5, Adamts17, Patj, Hmcn2, Slc6a5,
Prkar1b, Mterf4, Wapl, Hpdl, Spink8, Rad18, Gtpbp6, Pou3f3, Relt, Alg12, Eya1, Atp5mk, Fyb2, Ccdc171, Pfas, Gbp5, Slu7, Ncbp3, Pitpnm2, Kifc3, Foxp1, Slc5a12, Pigv, Pbx4, Fam20c,
Ampd3, Mef2d, Rac3, Coxfa4, Cgas, Cenpf, Prrt1b, Csnk1e, Sned1, Mpp3, Slc35d2, Kcnmb4, Tafa5, Hdgfl2, Mbnl1, Ntmt2, Wnt5a, Lrp2bp, Them4, Psme1, Asah1, Ank2, Ier5, Naa30, Ss18l2,
Gkn3, Ylpm1, Csf1, Ehd4, Fbxl14, Scrn3, Unc5b, Htatsf1, Ark2c, Shisa8, Mknk1, Ska2, Arnt2, Paxx, Tunar, Mnd1, Idh2, Sephs2, Txnrd3, Lipt1, Papola, Slc25a53, Echdc2, Trim27, Brdt,
Pnpla8, Hpf1, Slc35a4, Tdrd3, Fam221a, Ranbp3, Trappc1, Chid1, Mlf2, Chst14, Gm10337, Sertad4, Tlr4, Npepl1, Gstz1, Mrs2, Trex2, Fzd3, Mvd, Fkbp7, Sppl2a, Raly, Odr4, P3h1, Rpl17,
Entpd7, Faf1, Rwdd2a, Pate9, Calr3, Sorbs2, Efcab11, Fxr1, Dpcd, Acaca, Nit1, Rpa3, Recql, Taf4b, Pank4, Ift81, Cdk5r2, Acsl6, 4930558K02Rik, Actr8, Emc6, Nsun5, Rrn3, Mcrip2, Akap5,
Lrrc1, Brcc3, Zfp236, Stx6, B3gnt8, Hrct1, Ttll12, Ttc3, Atp1b2, Usp2, Alkbh6, Aplp1, Ydjc, Snrpd1, Serbp1, Ythdf1, Sike1, Celsr1, Zswim5, Nmnat3, Kif2a, Gpt2, Impdh2, Khdc4, Grpel1,
Tmem183a, Slc23a1, Tmem223, Ppargc1a, Teddm1a, Polr1a, Dgki, Hmmr, Dhx33, Tm7sf2, Hspe1, Fzd6, Serf2, Ppp1r7, Uhmk1, Insrr, Crip2, Atraid, Rhoq, Terf1, Svbp, Spmip7, Dhx37, Afdn, Mlx,
Zfp606, Cope, Cxcl13, Irak1, Morc2a, Kdm4d, Tnfrsf1a, Gm8356, Hnrnpu, Ube2q2, Tecpr2, Brms1, Pigh, Zfp105, Acox2, Scfd1, Ndufc1, Ddit4, Pex26, Scn1b, Rpf1, Fmo1, Cdk9, Aacs, Sytl3,
Tat, Mpst, Smdt1, Zmat2, Ube2d2a, Dnaja2, Cep192, Adat3, Stxbp6, Pdcd6, Haus8, Dab2ip, Zzz3, Rrm2b, Bahd1, Stc2, Kif21a, Hmgn2, Ank3, Mastl, Akr1a1, Psmd9, Zfp709, Gjd2, Apip,
Copb2, Rassf1, Scml4, Dgkq, Coa5, Ap1b1, Klhl2, Pbk, Ube2b, Tubb2a, Med14, Rabac1, Atp6v0d1, Rab4a, Ubac2, Nfatc4, Kdm5c, Slc38a7, Cep83, Dennd4c, Phospho1, Elmod3, Pltp, Tbkbp1, Zfp61,
Commd9, St8sia6, Actn4, Rnf181, Akap11, Gstm1, Sh3rf1, Tmub1, Gpc2, Rngtt, Steap3, Upk1b, Aff1, Naa35, Gm20695, Ccdc163, Tas1r1, Kras, Col24a1, Usb1, Whrn, Mgp, Pygb, Rhno1, Dvl1,
Ppara, Babam1, Cmtm8, Tmem175, Hepacam2, Fem1b, Sypl1, Ppa2, H1f0, Nmnat1, Aqr, Urm1, Lamtor4, Nop10, Khnyn, Uap1l1, Tmem125, Kctd1, Adig, Cenpk, Ppp2r3a, Ifrd1, Tom1l2, Tnfrsf22, Cenpv,
Zxdc, Slc5a10, Inka2, Zfp672, Kcnb2, Tysnd1, Zfp677, Ovol1, Mtus2, Zdhhc6, Etnk1, Rpl28, Hmgb1, Zfp953, Flywch2, Entpd6, Hgfac, Cacnb1, Ice1, Ate1, Zfp60, Elac1, Tyrobp, Rab22a, Egfr,
Radil, Nudt13, Mib1, Dctn3, Rasgrp1, Rras2, Mrap, Cbl, Skil, Mrpl23, Prkcsh, Pak4, Vma21, Zfp263, Tpcn1, Chd2, Dennd6b, Mycl, Lrrc28, Nelfa, Lratd1, Lias, Tnfrsf18, Atp2b1, Garin5a,
Slc27a4, Eed, Ugt3a2, Nrros, Gclc, Apbb2, Gabarapl1, Reps1, Vipr2, Rad23a, Farp2, Ephx1, Cntn2, Cnpy3, Rasgef1c, Hbegf, Tmem170, Fam161b, Xbp1, Spidr, Mmd, Nkain1, Rbm45, Inppl1, Atxn3,
Grip1, Zcrb1, Stom, Epb41, Uqcrq, Gart, Spag7, Tube1, Nadsyn1, Ubxn2a, Rab3d, Shisa9, Slc25a5, Cgn, Wdr43, Ttll10, Cd72, Plce1, Trim14, Mbd5, Numbl, Osmr, Msh5, Mta3, Baz1a,
Pkd1, Xrn2, Alox5ap, Rundc3a, Wnt11, Lipe, Cacna1a, Rbm4b, Psen2, Gpsm2, Zfp532, Tex264, Tipin, Lhfpl7, Tshz1, Bdh2, Rpgrip1l, Tzmp1, Itpk1, Nxn, Rps21, Gdf10, Henmt1, Thoc6, Krtap20-2,
H2bc4, Maco1, Tmem147, Hoxb13, Madd, Arhgap31, Wdr41, Pcgf5, Fgfbp1, Cyc1, Mroh1, Nabp1, Mt2, Gabra1, Luc7l3, Gid8, Irf1, Slc44a3, Tmem71, Bora, Adgrg2, Thrb, Prr15, Fstl5, Hp,
Cdk6, Ntpcr, Sval2, Ccnyl1, Epb41l3, Wdr75, Eri3, Sf3b1, Gmppa, Csnk1g1, Ccdc158, Desi1, Cisd1, Pth1r, Rnase10, Galnt7, Tspear, Arfgef3, Cfl1, Snx30, Best1, Ppia, Duxbl1, Ip6k1, 2200002D01Rik,
Fem1al, Dcaf10, Zbtb38, Atp6v1b2, Tlr3, Rfc4, Pepd, Rnf215, Tet2, Arhgef2, Prmt2, Dda1, Taf1b, Or2t45, Xxylt1, Nsun4, Scmh1, Rbm39, Cpt2, Mrpl14, Pspc1, Lrp2, Sult1a1, Nutm1, Pid1,
St8sia1, Fbxl4, Tbc1d15, Tmem68, Tns2, Pex5l, Parp2, Col7a1, Cenpp, Lrp1, Fhod3, Abcf1, Ndufb9, Ica1, Chchd4, Slc48a1, Acer3, Ube2q1, Cenpx, H2ac10, Ndrg1, Gbp2, Phf20l1, Odf4, Fh1,
Tbcc, Mrpl55, Ccdc107, Nol6, Txn1, Dck, Atp5mc1, Arl8b, Borcs8, Ca7, Wdr91, Map7d2, Nt5c3b, Akap9, Cnksr1, Snx2, Gpn3, Tmem179b, Cdc37l1, Itih2, Asb7, Nfib, Lrch4, Yrdc, Lrrc8b,
Zmynd19, Pdlim1, Necap2, Ndufaf7, Dclre1c, Ptrhd1, Smyd3, Ptprj, Dock5, Rack1, Tubgcp2, Slc9b1, Dennd6a, Dnajb6, Timm29, Trappc2l, Mbd3, Etfrf1, Pdcd10, Dhrs3, Slc43a1, Dhrs7b, Tmem219, Aftph, Pef1,
Mcmbp, Nlrx1, Plxna4, Polr2i, Gm9602, Armc6, Ramacl, Plekhf2, Cryz, Ncoa2, Grpel2, Hipk3, Msantd1, Cimip3, Ubr4, Klf11, Gtse1, Ing3, Ccdc112, Tspan13, Ak4, Kmt5c, Dnajc8, Arhgap29, Cstf1,
Paqr4, Shmt1, Adgrg6, Tspo, Enc1, Smarcc2, Zbtb14, Strbp, Klc1, Slc34a2, Hexd, Tmem238, Sh2d4b, Ptpn6, Chml, Gfm1, Fbxo43, Cadps2, Dhx32, Rassf9, Bri3, Mphosph6, Cyb561d2, Eif2b2, Fcrl2,
Hps3, Lgmn, Cnot8, Ociad1, 2010315B03Rik, Septin2, Sdk1, Mafk, Txndc16, Ace2, Mis12, Senp6, Rbp2, Myh9, Noa1, Fnip2, Gnai2, Chaf1a, BC049762, Ltbr, Klhl21, Txndc5, Ipo9, Usp30, Mr1,
Rrp36, Pla2g5, Naf1, Rps6ka1, Cyb561d1, Crybb1, Rgl3, St3gal6, Guf1, Hnf1b, Hip1, Ankib1, Sorcs2, Smarcal1, Gins2, Fnbp4, Mpp7, Rnf144a, Rragc, Rps27l, Top3b, Mgat4b, Gcsh, Zfp318, Rpl15,
Mfap5, Itprid2, Spr, Bcl11a, Med6, Wdr53, Gm9958, Tenm3, Stam, Wfdc9, Slc45a4, Gm10715, Cnot6, Gmfb, Dnajc13, Miip, Mtnd3, Chic2, Rbak, Defb1, Rsf1, Cep126, Klhl8, Eogt, Gabrg3,
Efcab7, Tspan15, Vmp1, Cdc23, Lao1, Psmd14, Wdpcp, Alkbh7, Mctp2, Sim2, Sdc1, Ckap2, Cldn12, Med25, Ppp4r4, Dhtkd1, Ddx49, Yjefn3, Unkl, Cenpw, Gipc1, Ulk1, Anapc15, Tmem41a, Ifitm2,
Cmc1, Ipo4, Prdm9, Gjb3, Phf7, Ddx1, Lynx1, Ivd, Ficd, Arl4d, Rc3h2, Fbxo38, Slc60a2b, Zfp512, Pcyt2, Usp32, Use1, Mindy4b-ps, Depp1, Fam98b, Tpm3, Rplp2, Lims1, Mon1b, Sf3b4,
Suv39h2, Arid4b, Chd7, Nt5dc1, Ccz1, Cfap298, Ferry3, Myo6, Ncln, Zc3hav1l, Slc6a8, Zc3hav1, Nuf2, Flna, Cnih4, Dzip1, Top2a, Akap8l, Aurkaip1, Peg3, Sgsm1, Fbxl9, Kiz, E2f5, Tnk2,
Ctdspl, Rreb1, Pde4dip, Mat2b, Sv2a, Srprb, Dcaf6, Ubxn4, Mapk8, Zfp385b, Fryl, Sh3pxd2b, Bbs4, Nme7, Ppp1r3e, Lhx6, Pbx3, Ndufb10, Tmem9b, Nufip2, Htra3, Tmem245, Mrps24, Brf1, Nr1h5,
Actg1, Dhfr, Slfn5, Ergic2, Ada, Rab40b, Cryzl1, Pfn2, Rbm15, Dram2, Krit1, Crnkl1, Odad4, Igsf5, Phxr2, Rpp14, Golph3, Rnf10, Cebpg, Cycs, Zfp865, Dmtf1, Shq1, Prkaca, Spmap2l,
Dnajb9, Vdac2, Zfp946, Rps19, Tnfaip8l1, Zfp423, Hmgcs2, Rfx3, Tspan1, Neu3, 6430548M08Rik, Tspan32, Gtf3c1, Fbxo28, Limch1, Lct, Celf5, Sptbn1, Bzw2, Megf11, Sec24b, Cradd, Micu1, Kcnq3, Trmt13,
Ssr3, Osgep, Dph5, Kifc1, AY074887, Esrra, Nubpl, Ces4a, Toe1, Dclk3, Lgals3, Smc5, Ubqln2, Hectd4, Hsd3b7, Tmf1, Lifr, Ajuba, Arpc1a, Erln, Zfp280b, Pip4k2c, Rara, Mipep, Rab11fip3,
Tmem87b, Snrnp40, Ttl, Gm28305, Nsd3, Tfip11, Mtnd4, Fbxw8, Zfp420, Mettl8, Lsm1, Sh3gl2, Casp16, Clns1a, Ccdc38, Zmym2, Defb42, Ccdc28b, Zdhhc13, Ttpal, Kpna7, Cyb5a, Pdcd2, Gtpbp10, Myb,
Mtap, Cyp4a30b, Man1b1, Traf2, Rilp, Nme1, Nedd4, Anp32b, Dctd, Slc19a2, Mon1a, Tnfaip1, Arl5b, Mogs, Cyp2j9, Tnfrsf12a, Rad52, Tgm1, Bmpr1b, Chmp2a, Kmo, Entpd8, Slc6a6, Dcps, Acap1,
Fyco1, Glce, Mamstr, Xpnpep1, Bak1, Surf2, Nfkbib, Homer1, Lgals9, Tomm40, Rsrp1, Rcan1, Epo, Angptl4, Cmtr2, Frrs1, Hnrnpk, Tbc1d20, Yes1, St3gal5, Lats1, Trib1, Csde1, Stk10, Kat14,
Orai3, Gm37988, Drc8, Plac8, Hgsnat, Oaz1, Snx15, Slmap, Tecr, Cyb5r1, Dnajc11, Gnaq, Zbtb32, Zfp809, Zng1, Fbxl17, 4930444P10Rik, Slco4a1, Prr7, Polr3k, Srsf6, Nmrk1, Plcg1, Qtrt1, Mrpl52,
Pttg1, Ppp1r13b, Kat5, Pfkfb3, Plod2, Ccnd1, Scgb2b7, Vcp, Kdelr2, Nr1h3, Acss3, Sde2, Jdp2, Plin3, Asrgl1, Smchd1, Tmem132a, Suclg1, Ciapin1, Sh3bp5l, Eapp, Cd151, Npr1, Snapc3, Rfxank,
Rrp8, Abca1, Tent4a, Ankrd22, Ddx50, Arhgap20, Fmr1, Zfp160, Lactb2, Eif4a2, Leo1, Socs7, Poldip2, Fmo2, Cyfip1, Nmt2, Lurap1l, Cab39l, H2-K1, Rnf2, Proser2, Vamp2, Opn3, Kif24, Iqcb1,
Pigm, Fga, Oaf, Apaf1, Pam16, Wee1, Il17rc, Ube2j1, Reps2, Zfhx2, Bbc3, Ints6, Ino80c, Slc25a12, Lemd2, Mn1, Numa1, Tmem165, Pafah2, Smc2, Il22ra1, Myo1d, Mars1, Eif2b1, Ascc2,
Lamtor2, Pnrc2, Inpp5k, Gnl3, Zranb1, Dmrta2, Mib2, Bmf, Tmie, Emc9, Kpna3, Ilf2, Vav2, Mrpl3, Orm1, Ccdc122, Pgap4, Atp5f1b, Riox2, Heatr6, Gm16253, Zcchc17, Cfl2, Hdac7, Nckap5,
Polr2c, Fmo5, Dtwd1, Hap1, Ten1, Maf, Frem2, Sdhaf2, Rps6, Spock1, Cdkl1, Slc25a22, Ccnt1, Als2, Ccdc127, Fundc1, Deup1, Lingo2, Dnttip1, Tmem186, Apol7a, Larp7, Xrcc3, Cdk5rap3, Acnat2,
Rnpc3, Dmtn, Tubgcp4, Klhl20, Krtap17-1, Kpna2, Sdha, Cep41, Spin1, Orc4, Naa16, Nelfb, S100a13, Gm10762, Adamtsl3, AW551984, Ovca2, Parp11, Inka1, Ncstn, Mcm7, Nlgn2, H2ac20, Gas2l3, Ntm,
Exosc4, Bmp2, Tcf7l2, Lrrfip2, Snrnp25, Tmem67, Trp53rkb, Pomp, Atp7b, Cenpl, Mrpl41, Alcam, Rnd1, Macrod2, Rrs1, Phykpl, Cilk1, Eva1c, Cdk8, Slc25a20, Axl, Hsd11b1, Fdxacb1, Gpat4, Flvcr2,
Mettl27, Ppig, Dnaja4, Ptrh2, Zfp1007, Ush1c, Inip, Trak2, Adora2b, Slc25a35, 4930507D05Rik, Cpsf2, Kansl1, Pcsk5, Blnk, Vegfc, Gtf2e1, Dnajc19, Reep4, Scai, Mapkapk5, Wdr90, Rgs6, Tmem80, Hfe,
Tpra1, Mia2, Igsf6, Insig2, Zfp938, Rdh9, Zfp398, Acads, Tpd52l2, Meaf6, Mettl2, Prpf19, Myo18a, Uqcc2, Tgm5, Rps17, Plekhs1, Cbs, Wdr6, Spmip9, Tnrc6c, Epb41l1, Cnot4, Runx1t1, Lmna,
Gnpnat1, Cntln, Marf1, Uqcc3, Caprin1, Twsg1, Kif18a, Atxn7l2, Rnh1, Gdi2, Polr1b, Spg11, Plxnb1, Babam2, Gorab, Zdhhc8, Aff4, Anapc4, Bag6, Pold3, Lysmd1, Plekhm3, Ttc9c, Tfcp2l1, Bcl11b,
Retsat, Ncbp2as2, Agbl5, Mre11a, Epm2aip1, Glrx5, Mapkap1, Rnf135, Drg2, Rspry1, Glul, Mettl4, Atf6b, Ugp2, Poglut2, Mtg1, Dcaf7, Uqcr10, Lmbrd2, Syt2, Tmem154, Efhd1, Hexb, Ptger1, Mmab,
Kptn, Spcs2, Ankle1, Mark4, Sec61a1, Ppm1b, Ltn1, Cyp51, Fbxo32, Tle5, Ryr2, Tbc1d32, 9530068E07Rik, Pik3ap1, Dph2, Fbxo34, Hk1, Tatdn2, Mrpl57, Elp2, Ripk2, Edc3, Gabarapl2, Sbno1, Ranbp3l,
Rras, Rnase12, Coq8a, Ptcd3, Slc22a1, Dpm3, Anapc11, Abhd17b, Psmc1, Dctn6, Epn3, Arg2, Ccdc73, Tmem218, Mapk4, Rpl18a, Chrac1, Wwp2, Psmf1, Rnase9, Trp53i13, Ptpra, Bard1, Hsd17b12, Slc23a2,
Tars1, Lamc3, Glmn, Upf1, Pstpip2, Pon2, D430041D05Rik, Bsdc1, Rpain, Fgf1, Atg4d, Araf, Glyr1, Rmnd5b, Gm20715, Crcp, Peds1, Gpr63, Ass1, Ap4m1, Nr2f6, Cic, Ccnd3, Itgb4, Rwdd1,
Kdm7a, Ap1m2, Pcnx4, Prima1, Slc22a7, Zgrf1, Fancd2, Pagr1b, Fam227b, Spint2, Abhd5, Birc3, Elk3, Tnfsfm13, Lrrc26, Lztr1, Fbxo31, Pmp22, Bag1, Nudcd3, Lrfn5, Msh6, Arhgef15, Usp4, Ccdc186,
Chat, Rfx1, Ndufa3, Rangrf, Cars2, Igdcc4, H2ac8, Nsun3, Cdk19, Fkbp14, Cdk17, Ubn2, Ankmy2, Mrgprf, Dolpp1, Cul5, Ttc5, Nuak1, Ncald, Vwa2, Tmem129, Raf1, Psmc5, Ube3d, Stard10,
Mindy3, Nkx2-2, Rhou, Hipk1, Otud3, Sox6, Snapin, Erlin1, Gps1, Zdhhc12, S100pbp, Arid4a, Lrrc59, Ercc2, Efemp2, Ap1m1, Fam114a1, Angptl3, Slc67a2, Sox2, Tspan11, AA474408, Dock10, Slc2a6, Eml6,
Crlf2, Grk4, Usp37, Atxn2, Mettl6, Pcmtd1, Kif20b, Mrgbp, Gba1, Abcf2, Thap2, E2f4, Pop1, Il10rb, R3hdm4, Asb15, Ppp2r2a, Slc25a34, Gm49342, Zfp566, Il18r1, Cse1l, Acad9, Cldn34c4, Ido2,
Slc25a36, Arhgdia, Cisd2, Ism1, Mtnd2, Elmod2, Fasn, Npr3, Arpp19, Adap1, Gpt, Dnajc16, Elac2, Spmip8, Rtkn2, H2ac18, Ppp2cb, Rrp15, Tfe3, Fxyd3, Napg, Kdf1, Tesk1, Dpy19l4, Sgtb,
Nup107, Eif4e, Nfatc2ip, Mpv17l2, Per2, Elob, Thada, Gnb2, Eef2kmt, Sema3a, Prdm10, Cwf19l2, Arhgap32, Sdr9c7, Ggnbp1, Fdft1, Casp8ap2, Six1, Gdap1, Taok2, Fam76a, Pttg1ip, Cldn34c1, Ssr1, Abcb11,
Lrif1, Abcg5, Hnrnpa0, Arhgef28, Snai1, C2cd2l, Gsap, Coa6, Nit2, Bckdk, Setdb2, Tlcd3b, Ptch2, 4930404H24Rik, Gm43720, Mpp2, Arrdc2, Cdk13, Tm9sf3, Tasor2, Tbc1d23, Zfp7, Fra10ac1, Gm10717, Atpaf2,
Rexo2, Usp47, Septin5, Xpo4, Slc37a1, Mllt6, Snhg16, Arhgap22, Scel, Sdk2, Ccdc57, Cab39, Utp6, Nphp4, Slc50a1, Dcaf15, Rhoa, Usp3, Acot12, Cntd1, Rin1, Cyb561, Uggt2, Nfe2l1, 2210016L21Rik,
Cc2d1b, Gnb1l, Ubiad1, Gas6, Ubl7, Etv4, Btbd19, Atrnl1, Mgat3, Map9, Sptlc1, Nxph3, Nelfcd, Zfp120, Or10ak9, Chst8, Smagp, Trp53i11, Yipf5, Adrm1, Scarb1, Prrg4, Carinh, Tshz3, Ubr2,
Pcp4, Slc29a3, Pprc1, P4ha1, Psmd5, Zfp384, Brsk2, Ppan, Ift54, Nudt9, Naa38, Clec9a, Zfpl1, Adprm, Olfml2a, Zfp101, Rpl23, Sema4d, Ubr5, Ngly1, Brf2, Fcf1, Tsc22d2, Isoc2a, Gpr149,
Cipc, Abcb1a, Picalm, Zfp397, Gatd3a, Golga5, Gabrg1, Rab36, Pacrgl, Zfp346, Dus3l, Kbtbd8, Ercc4, Smarcad1, Hid1, Hspa8, Larp1, Ubald1, Zc3h12c, Smad3, Cbln3, Ube2t, Ccl25, Mrps28, Cacna1e,
Syt10, Chd5, Dnttip2, Ppcs, Ccdc63, Rsad2, Cdkn1b, Cfap20, Bnip3, Rnf213, Fam117b, Dcaf1, Zdhhc7, Mxi1, Slc25a46, Tmem41b, Cep44, Stox2, Trappc5, Cox16, Gtf2e2, Zfp638, Cemip2, Ptpn23, 2310033P09Rik,
F2r, Tmem144, Pdcl, Cul2, Sync, Hlx, Nsun2, Rpl22l1, Gmps, Cyp2c38, Prxl2c, Svil, Ino80e, Tspyl1, Triobp, Fth1, Dync2li1, Bace1, Nup35, Sec61a2, Tnrc18, Cp, Usp9x, Zbtb20, Stx4a,
Ppif, Pkp2, Jarid2, Rdh16, Lpar2, Tle3, Serpini1, Ralgps2, Saraf, Prkce, Tmprss13, Slc30a9, Rpl36a, Foxn3, Jhy, Ep400, Leprot, Pgbd5, Mphosph9, Prmt7, Cfap299, Hyal3, Cbr4, Proc, Jade2,
Tmem60, Dnaaf19, Abi2, Hps4, Trnt1, Dux, Wars1, Washc1, Urgcp, Tent4b, Tmem191, Dmxl1, Nbea, Rab40c, Myo9b, Ccdc14, Farp1, Wdr82, 2010106E10Rik, Vamp8, Zc3h4, Wif1, Uhrf2, Ccdc59, Dcun1d4,
Ech1, Trmo, Emsy, Tmem259, Tnfrsf21, Grb10, Rbm11, Dnajc27, Neurl1b, Anks1b, Clp1, Mcm4, Tfpt, Pon3, Pwwp2a, Atad1, Lgalsl, Katnal1, Shox2, Hmx3, Ppa1, Tssc4, Rusf1, Blmh, Eef1akmt1,
Wipf2, Slc20a2, Cdadc1, Vsig10, Tmem252, Atf7ip, Prr5l, Vhl, Dnm3, Ktn1, Rnf128, Adnp2, Gm9955, Cep104, Gpr137, Ddx18, Prkacb, Ints5, Lsm3, Rpl37, Stag2, Ypel1, Pdap1, Fam78a, Rgs9bp,
Gm20458, C2cd3, Flii, Tubg1, Fkbp4, Cdan1, Ltv1, Gab1, Tmem94, Ppip5k1, Prcp, Slc2a5, Zfp369, Flt3l, Asl, Marchf6, Has3, Atp2b2, Rnft1, Rnf44, Depdc7, Tmem161a, Cmbl, Zcchc14, Krtap1-5,
Tinag, Sgpp1, Pde4a, Fnbp1, Adam10, Blvra, Tmcc3, Cdca7l, Cct3, Cyb5d1, Pik3cd, Wfs1, Gins4, Catsper1, Hlf, Esyt3, Zfp467, Alg9, Syne2, Nckap5l, Wbp1l, Vcam1, Hmgcs1, Rpsa, Fam53b,
Cnbp, Septin3, Ash1l, Sh3bgrl, Glt6d2, Thg1l, Sp2, Ndufs6, Prr13, Hars1, Ormdl3, Rab10, Hs3st1, Myof, Hebp1, Gm28047, Asic4, Plekha3, Sh3gl3, Arih2, Mbd4, 4930469K13Rik, Pbdc1, Cluh, Galt,
Flot2, Tpd52, Cox5b, Zfp87, Slc16a1, Bean1, Galns, Pwwp2b, Dnal1, Auts2, Lbh, Med18, Gatad2b, Tmem205, Ppm1k, Cplane2, Smad9, Irf5, Stard3, Zscan21, Fam241b, Abhd17a, Cacfd1, Tardbp, Lrriq3,
Gatad2a, Sco1, Cacna1d, Mturn, Cuedc2, Dpm1, Mtg2, Snx21, Senp2, Satb1, Slc35e1, Pacsin2, Mrpl24, Fbxl8, Tiprl, Prn, Mcur1, Aldh8a1, Arhgap1, Opn1sw, Apela, Mrpl45, Gmcl1, Smc6, Cnbd2,
Pgm2l1, Cfap53, Ace3, Dek, Son, Mpi, Abhd12, Tulp4, C1ra, Alg8, 6430550D23Rik, Blcap, Homez, Derl1, Lepr, Taok1, Ccpg1, Gng10, Rnf123, Gm17535, Ppp1cb, Nabp2, Fbxo4, Tmem11, Srsf11,
Stpg1, Nnt, Tbc1d10a, Snrpd2, Ipo7, Dpp7, Cep295, Vps4b, Kdm8, Upb1, Slc5a8, Atp5pb, Plekhd1, Nceh1, Rhbdd2, Kifap3, Sorl1, Eif4g1, Zfp329, Map3k4, Rpl34, Rab30, Adam11, Tbc1d30, Slx4ip,
Rad54b, Clpb, Epha4, Srp9, Sec61g, Sgpl1, Upp1, Prpsap2, Ggct, Rb1, Gna15, Nisch, Nsun6, Isy1, Pde1a, Acp2, Ubap2, Megf9, Smim1, Igfbp2, Mitf, Ppp3ca, Coxfa4l3, Pm20d1, Smyd5,
Eif3e, Zswim1, Anks6, Polr3g, Cpe, Tmem176b, Nfia, Adamtsl1, Il20ra, Dlx6, Ddit3, Timcc, Gm94, Arfip2, Mbip, Zscan26, Ptprs, Timm50, Satb2, Erbb2, Usp35, Pip5k1b, Huwe1, Ggt1, Metrn,
Prlr, Cga, Slc7a1, Cox7c, Gas1, Tgfbrap1, Spice1, Tsen54, Sclt1, 1810010H24Rik, Tbc1d10b, Brip1, Itgad, Tsc22d1, Galnt4, Klhl9, Oma1, Mterf2, Noc4l, Chd6, Zfp438, Slc1a1, Tmed3, Creld1, Man2b2,
Kif21b, Bcap29, Auh, Fgfr1op2, Sh2b1, Efcab14, Mcc, Sult1b1, Sugp2, Klhl12, She, Dapl1, Sf3b2, Otud1, Specc1l, Zfp825, Rsu1, Ccdc138, Def8, Sbp, Coro2a, Ash2l, Gpr39, Popdc2, Zfp62,
Snx17, Il6, Ncoa1, Rad21, Memo1, Eif3k, Chmp5, Fndc3a, Tfcp2, Dync2h1, Sulf1, Ipo13, Gabrb1, Slc18a1, Hectd1, Prkar2b, Ccdc34, Stxbp3, Rock2, Ovol2, Hnrnpll, Zfp110, Tmco4, Parp12, Prr5,
Pom121, Map3k9, Gtf3c4, Zer1, Usp48, Dlg5, Mier2, Mthfd1l, Lamb1, Gmds, Eloc, Yif1b, Slc35h1, Ndufa7, Iqank1, Treh, Ctxn1, Ciz1, Dop1a, Btbd7, Mplkip, Pafah1b1, Pla2g4b, H2ac1, Tex10,
Mrpl49, Pcm1, Kcnk3, Ppp2r2b, Anp32e, Gucd1, Mims2, Pde8b, Trhde, Traf7, Bcl2l12, Tmed9, Riox1, Prkag3, 1810062G17Rik, Snx16, Rbbp8nl, Pla2g2e, Tnnt1, Alkbh5, Arhgap35, Ankrd42, Ankle2, Prkd3, Scap,
Sec31b, Ttc4, Ift27, Mfge8, Dcaf13, Ankrd54, Fst, Zfp324, Sash1, Gm28044, Arrdc3, Gm10306, Gm8439, Npc2, Ctso, Trp53bp2, Mtmr14, H1f3, Tnpo2, Zfp251, Eif4e2, Fbxo36, Bcl6, Grk3, Polr3h,
Kif26b, Isg20l2, Ptch1, Cnih3, Ggt7, 4931422A03Rik, Skp2, Fam168b, Vps18, Heatr5a, Dbh, Zhx3, Lamtor1, Necab3, Tec, Rab31, Ost4, Recql5, Tgfb3, Ube2j2, Bin1, Dad1, Rhag, Fndc4, Fkbp3,
Erh, Gdpd3, Med17, Ehd2, Ncapg2, Cox5a, Rnf31, Hexa, Crebrf, Fmnl3, Mafg, Ppp1r10, Dennd2b, Tk1, Selenoh, Sdc2, Fem1a, Sanbr, Trim26, Pa2g4, Il17re, Pigr, Ap5z1, Tmem123, Aicda,
Stc1, Phf23, Ecm1, Dhx16, Nudcd1, Spcs3, Ptprk, Sh3rf3, Hif1an, Ric1, Gm7008, Acbd6, Mroh2a, Cpeb3, Jazf1, Slc25a13, Inf2, Ddx4, Prpf31, Tigar, Lrrc51, Garem2, Lmf1, Mx2, Golga7,
Snrpa1, Zfp574, Gls2, Yeats4, Ube2m, Trpm4, Atp6v0a1, Col4a6, Uba52, Lig1, Gm15737, Nucb2, B4galt2, Mkks, Endod1, Exosc8, Nr0b1, Scyl1, Rpia, Anxa4, Scp2, Nsrp1, Ppp1r2, Gm9949, Catsper2,
Abtb2, Zfp213, Kremen1, Max, Dnaja1, Nek3, Kcng1, Stk17b, Nipa2, Tmtc2, Grik2, Mettl13, Adgrb3, Gm10840, Upk1a, Tmtc3, Rnf139, Fbxl6, Ablim1, Cep152, Pgp, Sectm1b, Arglu1, Npy2r, Tfeb,
Tctn3, Tbck, Washc5, Cers1, Vps28, Swt1, Cux1, Rbp1, Cnot11, Ski, Vps29, Sh3gl1, Fhdc1, Gins3, Drap1, Nfu1, Syngr1, Sgf29, Lyrm2, Ap2b1, Tbc1d12, Hira, Dag1, Lca5, Zfp51,
Pclo, Nt5dc2, Lyrm9, Tlk1, Pex3, Tcf4, Fmnl1, Zcwpw1, Hdlbp, Srrm2, Mmp15, Arf3, Defb11, Crocc, Adprs, Gm14403, Foxa3, Tmem232, Erap1, Gpd1l, Lcn12, Ppp1r15a, Thra, Angpt4, Fut2,
Tent5a, Defb20, Manf, Cdk2ap2, Cenpb, Cert1, Hace1, Stard5, Phtf2, Cmpk1, Tmco6, Phlpp1, Gen1, Trappc8, H2bc1, C1qb, Cmtr1, Hps5, Rpl3, Cast, Sacs, Jakmip1, Srgap2, Cxcl12, Samd15,
Ndel1, Lcorl, Serpinb6a, Pdzd7, 2310022A10Rik, Ift88, Zfp661, Ptbp2, Ppm1h, Gga3, Zbtb4, Miga1, Cdyl, Fam220a, Pax6, Snx8, Krt6a, Wfdc15b, Git2, Plekhh3, Cyp2t4, Mapk7, Wfdc11, Lyar, Six2,
Paxbp1, Alg6, Cyp1b1, Gm43302, Shroom3, Rabgap1, Adcy9, Gsn, Spag4, Zfp12, Lrrc41, Pms1, Ppip5k2, Afg3l1, Trim62, Scoc, Wwc2, Atp6v1a, Amd1, Ccnb1, Capzb, Zmynd8, Bcor, Ptpa, Slc9a2
